Organism: Candidozyma auris
Source: Gene Ontology annotations
Aspect: molecular function
Evidence codes: IEA electronic annotation

Genes annotated directly (1):
- B9J08_004734: enables, IEA

GO term: inositol-4,5,6-triphosphate 5-phosphatase activity
Catalysis of the reaction: 1D-myo-inositol 4,5,6-trisphosphate + H2O = 1D-myo-inositol 4,6-bisphosphate + phosphate.
Identifier: GO:1990648
Parent terms: is a inositol trisphosphate phosphatase activity
